DG(22:0/0:0/22:5n6)
Homo sapiens, Harmonizome dataset HMDB Metabolites of Enzymes

Link: http://www.hmdb.ca/metabolites/HMDB56104
Set type: metabolite
Association: protein-metabolite associations by manual literature curation
Measurement: association by literature curation

Genes (108):
PLCD4, PLEKHM1, RASGRP1, LIPF, PLCB4, CDS2, DGKI, PRKCZ, LIPG, TRPC6, PRKCH, PLCE1, GMIP, DGKB, PLCG1, VAV3, SGMS2, LIPE, MOGAT2, PLCH2, PLCH1, CDC42BPB, SLC27A1, DGKE, PLCD1,
DAGLB, TRPC7, PRKCB, DGKH, PLEKHM3, UNC13C, AGK, STAC3, RASGRP4, AWAT1, DGKG, AKAP13, PNPLA4, LIPC, UNC13B, PLPP3, LPL, PITPNM1, ROCK2, PRKCE, PRKCQ, CDC42BPG, PRKCI, ARHGEF28, DGAT2,
PNLIPRP2, DGAT2L6, PLCZ1, PLPP1, PRKD1, DEF8, VAV2, UNC13A, ARHGEF2, PLCB1, CIT, RASSF1, RAPGEF2, CEL, TNS2, ARAF, PNLIP, CDIPT, DGAT1, PLCB2, PNPLA3, PLCB3, PNLIPRP1, SGMS1, MYO9B,
PNLIPRP3, PRKD3, CDS1, DGKD, PNPLA2, MOGAT3, CDC42BPA, KSR2, CHPT1, PLCG2, PLPP2, AWAT2, DAGLA, PRKCG, DGKK, PLCD3, DGKA, ARHGAP45, RAF1, PGS1, PRKCD, KSR1, ROCK1, PRKCA, TRPC3,
ARHGAP29, RASGRP2, PRKD2, BRAF, DGKQ, PCYT1A, MOGAT1, GAL3ST1
